Set: nuclear proteasome complex (GO:0031595)
Species: Caenorhabditis elegans
Database: WormEnrichr library GO Cellular Component GeneRIF Predicted zscore
Set type: genes predicted for the term from their co-expression with genes already linked to it

Genes (200):
cku-70, ttc-17, clh-6, mep-1, atl-1, nxf-1, T28B11.1, vps-8, ced-7, Y71H2B.5, hum-2, daf-2, ddx-17, mnk-1, etc-1, bltp-2, tag-151, hpo-11, cua-1, ubr-1, ints-2, C18H2.2, vars-1, adss-1, crml-1,
iars-1, pik-1, B0495.5, duo-3, msh-6, mdt-17, efk-1, F10G7.9, rod-1, K10C3.5, npp-14, Y77E11A.7, catp-6, rpc-1, mre-11, toe-1, ythc-2, mtk-1, mes-3, npp-10, parg-1, pitr-1, npp-15, dgk-4, apc-17,
dcaf-1, srgp-1, zyg-9, npp-21, ZK688.5, top-3B, xpo-1, ttll-12, drp-1, tbcd-1, nte-1, F59E12.6, K03H1.11, gex-3, ran-2, cct-1, lpd-7, rev-1, T04C9.1, snf-6, nurf-1, F53F4.11, byn-1, rpn-2, hsp-110,
aars-2, mtr-4, let-363, C28A5.1, T14B4.1, marc-6, pezo-1, C03E10.3, ppk-3, npp-3, cand-1, let-765, B0511.6, tbc-9, snpc-4, R10H10.7, egl-45, R11D1.1, aap-1, pcf-11, mlst-8, hecd-1, Y57A10A.4, Y47H9C.9, lin-13,
abcf-2, ocrl-1, Y110A7A.9, hira-1, efr-3, polq-1, let-716, nrde-2, hum-1, fzo-1, Y71G10AR.4, tif-1A, clk-2, fbxl-3, nfi-1, dyci-1, F09E5.10, mtm-3, prp-8, isw-1, R05D3.12, nra-1, pole-1, spt-5, jmjd-4,
ztf-7, T16G12.6, dcr-1, C28H8.3, wrn-1, Y43B11AR.3, smc-4, Y61A9LA.5, eif-3.B, smg-3, lin-49, K05C4.4, vps-16, rpb-2, rabx-5, pld-1, cpsf-1, npp-6, sur-2, smg-1, vps-11, phkg-1, gop-1, Y79H2A.3, lars-1,
tag-77, F25H2.12, rde-12, B0001.5, rgr-1, lst-6, him-1, btf-1, pmr-1, apc-1, ddx-19, lex-1, fnip-2, pdpr-1, F54B3.1, hgap-2, mig-38, K03B4.1, cyk-3, rde-1, C05D11.1, phka-1, C27F2.7, K06B9.4, puf-12,
trpp-11, B0001.3, gei-17, Y54E10A.11, B0511.12, C09D4.4, pold-1, bmk-1, Y61A9LA.12, cct-4, rrf-2, ubq-1, rpi-2, met-2, pde-2, vps-50, pek-1, tpp-2, npp-12, nhl-2, tra-2, frm-4, cls-2, alkb-8, rrf-3
